PD230016
Homo sapiens, Probes & Drugs

Targets (9):
- AMPC: biochemical pActivity 4.0
- LMNA (lamin A/C): biochemical pActivity 5.25
- RORC (RAR related orphan receptor C): biochemical pActivity 5.45
- ALDH1A1 (aldehyde dehydrogenase 1 family member A1): biochemical pActivity 5.1
- HTT (huntingtin): biochemical pActivity 4.45
- TP53 (tumor protein p53): biochemical pActivity 4.6
- MAPT (microtubule associated protein tau): biochemical pActivity 4.95
- MAPK1 (mitogen-activated protein kinase 1): biochemical pActivity 4.55
- FFP: biochemical pActivity 5.0
